MASA syndrome
Rattus norvegicus, Rat Genome Database disease ontology annotations

A hereditary spastic paraplegia that is characterized by hydrocephalus, spasticity of the lower limbs, adducted thumbs, aphasia, seizures, agenesis of the corpus callosum and intellectual disability in the mild to moderate range.

Identifier: DOID:0060246
Synonyms: adducted thumb with mental retardation; clasped thumb and mental retardation; congenital clasped thumb with mental retardation; Crash syndrome; Gareis-Mason syndrome; hereditary spastic paraplegia 1
Parent terms: is a X-linked recessive disease; is a intellectual disability; is a syndrome; is a hereditary spastic paraplegia
Evidence codes: ISO sequence orthology; ISS sequence or structural similarity

Genes annotated directly (3):
- Atn1 (atrophin 1): ISO from ClinVar PMID:25741868
- L1cam (L1 cell adhesion molecule): ISO from OMIM; ISO from ClinVar PMID:10469653; ISO from CTD PMID:7920659; 4 more
- Tubb3 (tubulin, beta 3 class III): ISO from ClinVar PMID:25741868
